Organism: Homo sapiens
Source: miEAA, miRTarBase mature

microRNAs (5):
hsa-miR-452-3p, hsa-miR-335-3p, hsa-miR-29b-1-5p, hsa-miR-6845-3p, hsa-miR-4279

microRNA set: STMN4
